MOGAT3 (Homo sapiens): relations recorded in curated interaction databases

MOGAT3 interacts with A2ML1 (BioGRID) [PMID 33961781]; ALOX12B (BioGRID) [PMID 33961781]; APP (BioGRID) [PMID 21832049]; CASP14 (BioGRID) [PMID 33961781]; CPA4 (BioGRID) [PMID 33961781]; CTSD (IntAct) [PMID 32814053]; DMWD (IntAct) [PMID 32814053]; GRN (IntAct) [PMID 32814053]; GSDMA (BioGRID) [PMID 33961781]; HAL (BioGRID) [PMID 33961781]; IL36G (BioGRID) [PMID 33961781]; IL37 (BioGRID) [PMID 33961781]; POF1B (BioGRID) [PMID 33961781]; S100A7A (BioGRID) [PMID 33961781]; SERPINA12 (BioGRID) [PMID 33961781]; SERPINA3 (BioGRID) [PMID 33961781]; SERPINB12 (BioGRID) [PMID 33961781]; SERPINB13 (BioGRID) [PMID 33961781]; SERPINB3 (BioGRID) [PMID 33961781]; SERPINB4 (BioGRID) [PMID 33961781]; SERPINB7 (BioGRID) [PMID 33961781]; SERPINB8 (BioGRID) [PMID 33961781]; SPRED1 (IntAct) [PMID 32814053]; TGM1 (BioGRID) [PMID 33961781]; TGM3 (BioGRID) [PMID 33961781].
MOGAT3 interacts with TUBB2B (BioGRID) [PMID 33961781]; WFS1 (IntAct) [PMID 32814053].